Organism: Homo sapiens
Source: miEAA, NPInter mature

microRNAs (67):
- hsa-miR-103a-2-5p
- hsa-miR-129-2-3p
- hsa-miR-129-5p
- hsa-miR-132-3p
- hsa-miR-142-3p
- hsa-miR-155-3p
- hsa-miR-15b-5p
- hsa-miR-16-1-3p
- hsa-miR-182-3p
- hsa-miR-186-3p
- hsa-miR-192-3p
- hsa-miR-195-3p
- hsa-miR-19b-1-5p
- hsa-miR-200b-5p
- hsa-miR-200c-3p
- hsa-miR-205-5p
- hsa-miR-21-3p
- hsa-miR-212-5p
- hsa-miR-215-5p
- hsa-miR-25-3p
- hsa-miR-28-3p
- hsa-miR-299-3p
- hsa-miR-29b-2-5p
- hsa-miR-300
- hsa-miR-301a-3p
- hsa-miR-301b-3p
- hsa-miR-30b-3p
- hsa-miR-30d-3p
- hsa-miR-30e-3p
- hsa-miR-3139
- hsa-miR-320b
- hsa-miR-320c
- hsa-miR-320d
- hsa-miR-33a-3p
- hsa-miR-33b-3p
- hsa-miR-340-5p
- hsa-miR-363-5p
- hsa-miR-367-3p
- hsa-miR-370-3p
- hsa-miR-374c-5p
- hsa-miR-379-3p
- hsa-miR-381-3p
- hsa-miR-410-3p
- hsa-miR-424-5p
- hsa-miR-429
- hsa-miR-4429
- hsa-miR-454-3p
- hsa-miR-488-3p
- hsa-miR-489-3p
- hsa-miR-491-3p
- hsa-miR-497-3p
- hsa-miR-501-3p
- hsa-miR-502-5p
- hsa-miR-503-3p
- hsa-miR-520c-3p
- hsa-miR-520f-3p
- hsa-miR-542-3p
- hsa-miR-5590-3p
- hsa-miR-582-3p
- hsa-miR-590-3p
- hsa-miR-655-3p
- hsa-miR-6835-3p
- hsa-miR-6893-3p
- hsa-miR-708-3p
- hsa-miR-876-5p
- hsa-miR-92a-1-5p
- hsa-miR-92b-3p

microRNA set: NONHSAG018858
